Set: upper limb region of M1
Species: Homo sapiens
Database: Harmonizome dataset Allen Brain Atlas Prenatal Human Brain Tissue Gene Expression Profiles
Set type: tissue
Association: gene-tissue associations by differential expression of gene across tissues
Measurement: gene expression by microarray

High expression (1639):
ARCN1 NMRAL1 KRTAP19-4 ZNF134 KRT16 GMIP GRIK5 LINC00479 DBNDD1 LOC100132249 G6PC2 NRSN2 TRIM64EP ARSJ SFXN3 CCT8 ZNF175 ZNF772 ADAR CCR2 ST7-OT3 IQCF3 C20orf202 OTOR PHF13
CLDN14 BAHD1 LPO OR1L6 ACTL9 HAPSTR1 KCNK9 PACSIN2 ZNF658 CCDC149 SHC2 RNF19B ZNF671 C20orf203 LRRC8D TMEM69 ZBTB17 PBRM1 KLF11 ATF7IP CNNM1 METTL2A WASH7P BCS1L ACD
PSD TMEM44 RBM22 DGUOK NOL4L PTDSS2 CCR6 METTL9 ZNF770 ZNF233 SORBS3 RAB20 SDHA EEA1 ROPN1 ASZ1 EHMT1 TRHR RAB5B RASA3 KPLCE NXPE3 FHL3 GRK1 PWP1
MB21D2 TTLL1 AKNAD1 PRSS23 TSC2 TSSK6 WWP2 RNPEP ADGRF5P2 BCAR1 WDR48 FSAF1 TOP3B LOC727916 TRIM16L DENND6B PKP3 SMDT1 FAT4 TOR1A RAD52 USP34 CNOT3 DPYSL2 BMS1P20
UBE2D1 ZNF746 CACTIN HM13 LDB3 INTS12 SCGB2B2 TLX1NB PRR23A ZSWIM8 GTPBP4 EFNA2 PPME1 RNF138 CCDC9 NSUN4 TBP NUP42 FRS3 CNTN1 ADCK1 EMD RNF168 FHL2 OR2M7
TMEM234 ANO4 PAFAH1B2 TADA2B KRABD2 C11orf40 ZNF689 SPIRE2 MRM3 LOC283861 B4GALT7 KDM7A-DT METTL18 ACTR3B HDAC9 MCPH1 YWHAE SNX30 FAM131B TSEN2 KAT8 LETM1 PTPA LOC100288570 PRSS53
DDX39B PKD1P1 XPC CTDNEP1 SSUH2 NELFB PIK3CB PEX5 LOC643923 LIPN GDI2 VN1R1 CS ASB8 NSUN6 BCDIN3D PRPF3 SH2B1 COLGALT1 INTS11 LINC01588 ZNF37BP PPP2R1A SRGAP2 STRADA
HLA-L TRABD ATP6V1E1 LEF1-AS1 IPMK IPO7 SMS ZBTB40 KLHL15 RFX3 MARCKSL1 KLHL14 MEAK7 PRPSAP2 PRMT7 TUBGCP4 HARS1 TMEM131 HK3 EPS8 FXR2 PICALM DYNLRB1 MLXIP ABCF2
MACO1 EIF2A LNX2 EIF4H ZXDB EIF1B LOC387820 MLLT11 TPH2 CLNK CST7 REPS1 DTX2P1-UPK3BP1-PMS2P11 OR2M3 MS4A2 CHFR SLC45A1 ADCY2 HECTD4 CCT2 MUC5AC SLC2A6 PTPN9 HDAC11 TBCB
ERAL1 PCDHB7 TRMT9B LINC01003 ZNF41 HARBI1 SNX17 MS4A3 KRT33A PAFAH1B3 SPACA5 CDK19 ST7 REXO4 SPSB3 SUFU NDRG3 DGKH EIF5A ANAPC5 PRR34 SLC35A3 SH3GL2 AXIN1 PODXL2
GRPEL1 EXOC2 LINC00942 FBXO44 ANKZF1 HTR3B BLOC1S3 CARMIL2 CCDC51 TOX TTLL12 TRPC4AP NEDD9 CTNNBL1 PDGFC ZNF275 EIF2S3 SEPTIN5 MAD2L1BP ISG20L2 GLRA2 GLYR1 DLST PIANP MAPRE2
GJC1 RAB33A ZNF697 PSMC1P9 GRAMD1A PTP4A1 FAM32A MACROH2A2 DCST2 ZNF622 AP1B1 BRSK1 SWT1 LUC7L PSME3IP1 LRRC10 CFL1 STPG4 POLR1E HJV ERI3 WDR55 E4F1 MIR137HG QRICH1
WDR74 CYTH2 ATP5F1A WDR25 PNLDC1 ZNF721 KBTBD8 PIN4P1 BZW1 PRPF40B SH3GL3 SLCO3A1 SLC1A1 UBE4B NAPA YRDC PMS2P5 OR5M8 IGFBP2 PSMD2 FTCDNL1 DEPDC5 PABPC4 ACTR3BP2 ELL2
ZNF239 TAF6 DSCAM SGCG RNF180 PTPRO TUFM PRKAB1 SOSTDC1 CREB3 ARNT NHLRC1 SMARCB1 LRRTM2 ZFYVE19 CCT3 LINC01547 MOK DCTN3 KCNA2 LINC01102 ZBTB3 STIM1 LMO4 TBCCD1
CDH6 MEN1 GSTM2 ARL14 NAIF1 RANBP9 GLRB ZSCAN32 PNO1 MDH2 LOC220729 TIMM44 SSH1 SENP3 MED18 ADAT1 GIPC1 DHX57 NFKBIL1 TMEM62 H2BW4P LOC441601 BRF2 GABPB1-IT1 OLFML1
CPLANE1 RNPS1 VPS72 TRUB2 TMEM89 APBB3 TET2 CSNK1G1 MED12 GTF2B RALYL ACTL6B ELK1 NDUFS2 UIMC1 ZNF76 BTAF1 AP5Z1 MLF2 CCR7 SRC CLDN25 VMP1 SHTN1 EIF1AD
SOHLH2 RAB3D ARMC5 GLOD4 KARS1 VPS26B ZFTRAF1 CES1 IKBKB OBSCN-AS1 NUP88 PACS1 CYLC1 NPCDR1 EIF4ENIF1 PRPH2 TAPT1 PNPLA5 TCEA2 ANAPC1 SUPV3L1 DDX42 FANCE FLAD1 PPT2
ZNF350 BAIAP2L1 FAM25A SDF2 MGC2889 TTLL11 COPE NFRKB PTPRN TRIM16 ATG13 STX7 ZER1 C9orf78 ZNF573 SMAP1 FASN SCP2 NEU1 SH3BP5L MRPS6 DDA1 ZNF589 FKBP1A WARS1
AREL1 RMC1 CYTIP LGSN MAP6D1 YIPF3 ACTL8 EIF3B PROM2 KDM1A HTRA2 TOP1P1 CCDC157 ZNF581 DLEU2 DDX49 ACIN1 SDHAF2 AKR1A1 ARMC7 ME3 ZNF335 KIF2A CSRNP3 SSBP2
FAM120B GADL1 OXSR1 LOC100131532 SYNDIG1 SF3B1 INO80E UBA1 RBM6 KCNV1 TMEM50A GDI1 USP21 NLRP4 ZNF251 AGAP3 ELMO1 OR8K5 PDCD6IP PAF1 SLC35A5 RFPL4B SUGP2 FARSA ZNF414
TM2D3 HYOU1 F2RL3 PPP2R5D ALKBH5 RABL2A POLB TYW2 AAMP MIIP DHPS VMA22 ROGDI FAR1 SMARCA4 ARHGAP15 POMP STK40 MRPS27 LOC645181 ALAS1 ELMOD1 PCYT1B LOC442572 DGKA
RCAN1 DAXX BACH2 HEXIM2 NDUFAF5 SEL1L2 NDUFA10 LSG1 NIPSNAP1 CSMD3 C18orf15 ABCB9 PCIF1 AP1AR RBM48 OGFOD1 TERF2 RTF2 ZMYM3 SLC22A25 AGPAT1 PTCHD4 USP5 CXXC1 KRT34
CHST10 NKRF SP4 NAPB SNAP47 ZNF738 TTL SEPHS2 EXTL3 COQ4 DST DHX30 C1QBP MLLT1 ARPC2 EHMT2 ARFIP2 RPRM TNPO3 PMPCA KDM4B DMPK COX10 RTF1 TPCN2
LPAR2 AKR1C3 FBXO6 ADCK5 TRIM36 THNSL1 MMGT1 SRP54 DTD1 MIR4453HG STX18 KDM1B UBE2L6 PML TCP1 TUT4 GOLM2 SOS1 NUP210L P2RY11 CHN2 SPRR2D ACTR1A BCL2 PNPLA1
SLC25A16 LOC727983 TRIR PYHIN1 LMOD2 FASTKD1 POLR1A KCNE2 ESS2 MROH5 POLR3C C1RL UQCRC2 RAB2B SLC66A1 AHSA1 ZNFX1 PDAP1 UBE2Q1 PEX14 BRAF INIP ST7-AS1 PRR5-ARHGAP8 PTPRN2
STRIP1 AOAH NARF GRWD1 OR8D2 KLK6 IMPDH1 EBNA1BP2 HEXD ST6GALNAC4 PRR3 SEC61A2 PEX16 S100A5 NCOA4 SCG3 OGG1 DOHH PRMT1 KCNF1 COX15 GAS6 R3HDM4 POLR3E PGD
WNT2B ZDHHC18 PMS2P4 IDI2 EFNA3 HIRA POU2F3 ZNF74 AIMP2 AANAT GATAD2B PRCC TMC2 LOC100130331 MYT1L PSMD9 CANT1 MIOS RUNDC3A ATG3 C11orf71 PPP1R8 TMEM240 NPY5R MRPL10
CAPRIN1 DAZAP2 MRRF DBH YARS1 RUVBL1 GDAP1L1 CIAPIN1 COMMD7 LCLAT1 TEF FAM217B LIN7C SELENOV CDH16 GPM6A GML LOC642661 MTCH2 YJU2B RHBDD2 DMAP1 CIMIP2B H2BW2 ZBTB5
LOC644852 UEVLD ADRM1 TTC4 OR2V2 PCID2 ZBTB7C GPAT4 PSMC1P4 CHMP7 TKT SRGAP1 GNAO1-AS1 DPF3 IMMT FERRY3 ZNF358 CYRIA CALN1 STIP1 SNW1 THAP3 XIAP NCOA5 SLX9P1
TCEAL2 CENPBD1P DAP RNF113A LINC01120 VDAC2 TOP6BL GPS1 CAP1 RNF125 PAQR4 LTV1 SMPD3 MACF1 ZNF75A CLK3 KAT5 PCDHGA7 ACP2 OSBPL2 ZNF821 EIF2B4 TOM1 MAF1 PPP2R2D
SLN SRF XKR9 DPF1 BECN1 JAGN1 CSTPP1 ZNF407-AS1 LDB2 OR4P4 ZDHHC8BP SFXN4 VPS33A GTF3C5 ZNF285 SMIM15 LMBR1L PCGF3 COQ3 SDHAP1 FLCN PAPOLG GORASP2 NKAIN2 TMEM70
FAM149B1 DLGAP1 ZFAND5 SLC7A5P2 CPNE8 SRSF5 PREP ZNF133 PKIG RMND5B SS18 ASB12 LOC100287590 RASGEF1C LIG3 PSMA5 FBXO42 TRAP1 PPP1R14C ZSCAN9 LBX2 INCA1 RC3H2 CNOT4 JPX
PI4KB MORC2-AS1 PRRC1 CEACAM7 ING4 ARPC5 SLC9B2 GLRX3 CAPN1 CDC16 USP10 ARL2BP RAC1 MEX3C COX7A2L PYGO1 EARS2 DNAJC14 RND3 GTF2H1 PGBD2 CAPNS1 CSNK2A2 CABLES1 PART1
DIABLO RIC1 VPS4A COQ6 HCFC1 OR4X2 UBE2K IQCE PHB2 RNF5 SC5D IL38 ANAPC7 CD2BP2 NCBP3 HOXA11 TXNL4B SETDB1 FAHD1 VLDLR HYLS1 DPP3 SETMAR C19orf25 TIGD5
ARMH3 TNNI3K STX5 SOX21 HPS6 LINC01590 F8A1 NOP16 PDP2 AP2M1 CCDC106 OS9 IMP3 LAGE3 CIAO1 WDR33 TTF1 HECTD1 FBXL20 KCTD2 FBXO38 ZDHHC13 TOMM40 RUFY2 DHX38
MEIS3 AP1M1 RNF150 MOSPD1 SLC35B1 CSRP2 SUCLG1 PRKACB AUTS2 IGDCC4 ZNF274 MICU1 TRMT61B TSG101 ATIC RNF185 TAB1 CSNK1A1P1 CEP20 ARF4 GARS1 SCYL2 SLC11A2 TRIM11 OCRL
AKR1C1 GMEB1 EIF2B1 PABIR1 MC5R GRINA EIF6 PIP4K2B EIF5AL1 AUP1 LOC100130100 SNX7 CNOT12 TP53TG3 SMARCAD1 EXOSC2 PRDM11 SLC35G4 LOC100129616 IRGM EMC8 ATP13A1 TMEM81 PIP4K2A AACS
MRPL38 DPY19L2P4 EIF4B FAM161B IDH3B ADAM30 ZFYVE1 ABR KRT31 DPP6 MED26 KPNA6 PPIL2 TCTA TATDN2 TBC1D22B THAP5 DDX20 BCORP1 RNF103 UTP4 ZSCAN22 CASP12 GTF2E2 LYRM1
HDGFL2 MAP3K13 SPCS1 CENPT CMTR1 SRPRB HNRNPAB NARS1 RTCA RXFP4 ZNF879 COPS7B SLC25A11 ZDHHC9 TMEM131L TUBB CFAP20 LETMD1 TMEM222 MTF1 UCKL1 VARS1 CRMP1 PEMT RNF40
DNAJC7 OR10H1 ZMAT2 TCF25 LINC02210 RNF25 ATG101 PWP2 ZNF836 LINC00526 ZFAND2B MMP25 SMAP2 CLDN23 ENDOG PANK1 DFFB LOC148413 CDIP1 RTL4 KDM2B EPS15L1 AP1G1 TWNK BID
DYNC1I2 SCAMP3 LRIG2 RANGAP1 KBTBD4 TALDO1 C6orf118 VCAN LOC100133920 RANBP3 HSF2 ZCCHC7 NCAM1-AS1 SNIP1 LOC646999 LEAP2 USP12 GPR139 CLDN1 NR1H4 IGSF8 FZD4 NTHL1 PMS2P1 UCHL5
LOC442113 LOC730268 RPL5 PGS1 ZFPL1 PKN1 CEP68 DNAJC5 IKZF5 ICA1L PPP2CA ODC1 DLG2 ZNF18 CNKSR2 KLHDC3 IDH1 LOC100133211 FMNL1 ZNF827 GAPDHS POLR1B SREBF2 AP3B2 KTI12
EPRS1 DDX24 PPP4R1L ZCCHC14 CIBAR1 CARS1 LASP1 CCT7 ZNF57 SLC25A38 LOC284242 PPP6C MAMLD1 PTPN14 CTNNBIP1 NISCH DOCK4 RBM7 DUSP4 NUDT3 USF2 ZNF532 MED15 CNKSR3 ARSK
GRHL2 SEC13 XXYLT1 KLHL20 TMEM115 ECSIT TAGLN3 TBCC CEP295 VASH2 ASGR1 PSMC5 FRA10AC1 SPAST TPTEP1 TRMT44 GAS7 ZFYVE27 GALE CDK16 TEAD4 TRIT1 AURKC PEX5L CYP51A1
GMPR2 NT5M AP3M2 ARL8A CSRNP2 PRXL2A MRPS2 L3MBTL3 MTMR9LP ERGIC3 SSX2B AARS1 NR1D1 POR ANAPC2 PSMG2 ALG9 ARHGAP8 COPG2 ARHGAP20 NOB1 RDH11 ZNF653 LMF1 PQBP1
WDR5 LMTK3 SFPQ B3GNT3 KDELR1 MRM1 CYB5B RABEPK ITIH4 C14orf93 CRSP8P SART3 FMNL2 NOL12 TMEM183A SERPINE2 ADISSP ARPC4 SLC41A2 CBX4 BCAS3 LOC344967 DNAAF2 CTU1 MRPS7
EML5 FBXW7 ILKAP ZNF428 MED27 CYGB PSMC2 EIF4A1 STUB1 PGK1 RFLNA AHCY DIP2C PFKL IL15 FLJ40288 RNF8 PHF23 RAB7A LINC01549 MIEN1 ZGPAT SEH1L ACACA DAGLB
DAPK3 RHCG ARPC3 SLC68A1 BRD3 CAP2 LOC391334 TMEM272 LONP1 PEX10 CPSF4 TASP1 PTPRJ SPATS2 PDE3A VPS8 TLCD5 FTSJ1 FARP1 RBM4 MPZL1 SLC35F2 KCTD14 KCNB1 GNPNAT1
SCYL1 CES2 ZNF500 UBE2G1 MAPK11 CDC5L BRD1 LTN1 INTS7 CNNM2 OR1D4 PICK1 NKIRAS2 NSMCE3 BYSL ZNF639 ZDHHC2 CNOT10 SLC35E4 C17orf58 ACSF3 SAP30BP FAF1 KCTD13 PBX1
KRT13 ELOC TPM3P9 CUEDC2 BRK1 LRRC47 CRX BRPF1 DPYSL4 TBK1 DPM2 DYDC1 EML2 LOC100130171 STMN1 HYAL1 BRCC3 JMJD1C GOLGA7B PCDHB10 PMS2P3 GOLGA2P10 BIVM NAGLU RNF14
RRAS2 GET3 LOC646548 CDC123 ZNF585A MEGF11 NFKBIE KREMEN1 PPP3CA-DT TRAPPC12 PSMD10 NRBP1 LINC00632 ZNF791 NUP214 CLASRP RNASEH1 JPT1 CYP4B1 ABCC1 TSPAN17 TPRG1 LOC145783 IK OR4D5
MTRR SLC6A10P TBC1D20 TTI1 CA5BP1 SLC22A12 SH3GL1 TOP3A SNX19 TTC33 LOC100129321 RBL2 RABL2B STMN4 CDC23 CCDC12 NAIP TPTE2P6 TRAPPC11 ZUP1 DYM MASP2 PSMB3 DPYSL3 SLC75A1
TAF6L DCTN2 RNF208 OR51I2 RUSC2 UBALD1 HIVEP2 C8orf34 HS6ST1 LIPJ NAV3 AGPAT3 COPS2 GNG2 WDSUB1 CT62 GTF2A1 SLC9A7 EIF3LP3 KRTAP4-4 LIPE DNAJC8 SNRNP40 ZNF391 ARRDC1
AP4B1 TCP11L2 ZNF564 YPEL4 SHISA9 GDAP1 TMEM43 BNIP1 TUBAP2 SPO11 DDX23 ATP6V1D ANKRD27 PELO KRTAP10-3 CNIH3 TTC9C ZNF781 ADAMTS13 SGF29 SLC25A19 TRAF4 EML1 ZNF547 PPFIA3
QNG1 SPMAP1 KIFC3 GRK2 KDM6B TRPC5 TRIM8 BRMS1 ALDH1A1 B4GALT5 TSPAN14 CSRP1 LARP6 FBXL12 EPB41L4A-AS1 METAP1 PA2G4 GZMH AK1 ARFGAP2 UNC119 POTEKP CD47 DDX56 RRP9
SUPT20H MTMR12 SARS1 LIX1L DOCK7 GOLGA6L2 RAB8A ATP9A QDPR SLC25A52 NSUN5P1 LNX1 CPNE1 APH1A EPHB1 BLVRA IWS1 RNF10 GAPVD1 MAN2B2 RNMT OSBPL8 EEF2 SSR4P1 OR4M1
ZGRF1 KLHL22 DDX19B EXOSC5 MAP2K5 TM6SF1 RBM4B H1-8 CEL DOP1B RBM24 MTERF4 SNAI3 TLE3 DDX28 PPP1CA TMEM102 PSMF1 PRORP NTN4 SLC7A6 RNF123 KCTD18 ZSCAN25 TGM2
KIF1A SEMA4C S1PR4 FREM1 SULT4A1 ATP5MJ PSMD13 RAB40C PRPF6 ANKRD44 LOC100128398 LMO7 RPL13P5 POU6F1 ARMCX1 TUBA1A PDCD2 VPS11 POLR1D SPRR2A KATNIP UQCC1 PGLS LOC407835 DGKD
IZUMO2 PDE6D ZNF542P C1orf216 GSTA4 PIRT FOCAD TMEM198 TRIM50 SIRAL1 MVB12B MAGI2 RAB11FIP4 NSDHL ZEB2 ELAVL3 DCTPP1 TM6SF2 STK32B ACTG1P4 ABHD17B EIF2B2 CYBC1 NFS1 BTBD6
FAM221A COLGALT2 ACTB PSMC3 SAMD12 PIK3CG SH3BGRL ARL4D RTL6 SLC35D4 RAB11A KASH5 VIPAS39 PAK1 NOL11 TGFBRAP1 AGO4 TMEM9 CCDC28B EIF3I PTPN23 CEP170P1 ACP4 EIF3C EEFSEC
PTPN2 PRKCZ TPM3 GALNT2 LYPLA2P1 TMLHE ZNF227 PIP4P1 POLL TCTN2 LRCH2 EXD2 CDIPT ITPR1 ACTG1 RAB40B MPND GUSBP1 DDX41 IL23A BSN CACNG7 PCSK7 NOC4L KRABD4
C8orf58 TRMT1 GNB1L CSNK2A1 STARD3 ARID1B GNAT2 ZNF840P GPAA1 DYNC1I1 TRAPPC6B TUBB4A DAND5 AMER2 ACTBL2 PVT1 SNAPC3 MED16 TIMM9 PLPPR3 DORIP1 SIAH1 SUPT5H ZDHHC5 FBXL5
SEMA3F ALKBH3 THUMPD3 ZNF682 TSC22D1 L2HGDH CCKBR GAN RNF32 COTL1 SLC37A1 MIPEP DYNC1I2P1 BASP1-AS1 LRSAM1 DCAF15 CSTF3 PRDX2 LINC02873 ZNF528 FMNL3 TBC1D23 LOC391322 TNFRSF17 SMPD1
HERC3 FBXL6 KCNH5 ZNF583 NOSIP NOVA2 FAM117B SF3B2 ARV1 ATF6B KRT33B GNE SNAP25 PDE1C NUCB1 ACSL4 ZYX LOC729317 STAM POPDC1 SLC25A26 MYO19 SNRK ZMYM5 IL7
MSTO1 LYG1 PSMD3 POTEF POLR2C ARHGEF9 ZNF35 CCT4 PDE4D GSK3A SMAD4 RUVBL2 TRAPPC2 LACTBL1 LOC90834 KANSL2 CUTALP C1GALT1C1 PPP3CC NTMT1 DCLRE1B FAM201B PILRA SIK1 RORB
PSMB4 SLC24A5 G3BP2 SNRPCP2 SRD5A1 COPG1 AMBRA1 PGBD1 SDK1 EIF2AK1 MTFR1L AGPAT4-IT1 KAT14 PSD4
